# PMC9674345-elife-82006-supp2.xlsx-ESRP1 OL With HCT116-Supplementary File 2 List Of Alternative Splicing Targets Both In ESRP1 Knocking Down H358 Line And HCT116 EpCAMhi Lo Filtered By ΔPSI 0 1

Organism: Homo sapiens
Source: Enrichr library Rummagene signatures
Set type: gene sets mined from supplementary tables of open-access papers
Resource: https://rummagene.com/

Labelled down (193):
KDM4C, OSBPL3, TIA1, DNAJB12, EPN2, RASA4, ACSF2, CLIP1, CLSTN1, PIGO, ABI1, CD47, MINDY2, TRMT1, NEIL1, KIF13A, GSE1, ARMH4, PHYKPL, FLNA, POLR2J3, CDK5RAP1, METTL5, POMT1, EPB41L1,
SDR39U1, SCRIB, SLC29A2, DNMT3B, MBNL1, FANCA, ASCC2, EIF4A2, ELAC2, TTLL7, AURKB, GALT, MRPL9, SLC37A2, HPS1, NF2, ATP2C2, POLR2J, DHRS1, HMBS, EPB41, AGTRAP, ESRP1, NFYA, CDC42SE1,
ABCB8, APLP2, PTK6, GNPDA1, CCDC50, SLC25A19, UBE2C, STARD3, PEX10, SULT1A4, ARHGEF11, NDUFA3, CALHM2, EDRF1, LRRC14, TMEM218, KIF21A, ELMOD3, MFF, LSR, PRICKLE4, BDP1, AKAP9, PABIR2, ZSWIM7,
SUOX, KIAA0753, FLNB, USPL1, TOMM40, VPS28, ZGPAT, S100A4, RAPGEF1, LMO7, LPAR2, CFAP206, LZTR1, ANO9, MSLN, DBNL, BRD9, INF2, ZNF655, KLK9, POLR2J2, CNOT2, DPAGT1, DAG1, PPP1R12A,
TPTEP2-CSNK1E, NUMB, FAM193B, CSNK1E, CD44, CYB5R5, PDHB, TCF7L2, DERL2, EP400, TMEM175, POLM, HTRA2, KIF2A, PIGP, ITGA6, ANKRD10, CEP57L1, GLYCTK, DALRD3, DPP7, SMPD4, ARL16, PCCB, SLC35A1,
DIP2A, FN1, PDLIM7, FGFR2, RASA4B, DDIT3, MTFR1, USO1, GGA3, LRP8, EIF1AD, METTL25B, SULT1A2, AAMP, PPM1K, TMEM234, SMIM7, DEPDC1, SLC41A3, SLK, TUT7, DCUN1D2, TRIM26, PABPC1L, ZC3H14,
ATF2, MATR3, METTL8, ZNF146, NUP88, DUSP18, TBCE, MORF4L2, BCS1L, NUP98, MATCAP1, MPDU1, HDAC8, ARRDC1, MTFR1L, GSN, XPNPEP3, NAT9, RAPGEFL1, MICAL3, SULT1A1, SLC29A3, KLK8, MLST8, CTNND1,
MRNIP, SUMF2, SLC75A1, CFAP410, MYO9A, UAP1, SYTL3, SULT1A3, MLPH, SIRT2, MYD88, HDAC3, ARHGAP17, MYOF, WDR90, ZBTB38, MBNL2, GRK2

Study: PMC9674345
